amphetamine abuse
Homo sapiens, Harmonizome dataset GWASdb SNP-Disease Associations

A substance abuse that involves the recurring use of amphetamines despite negative consequences. (Human Disease Ontology, DOID_670)

Link: http://jjwanglab.org/gwasdb/gwasdb2/gwasdb2/go_trait/DOID:670
Set type: disease
Association: gene-disease associations by manual GWAS curation
Measurement: genetic association by data aggregation from genome-wide association and other genetic association studies

Genes (37):
CDH13, SRD5A1, KLHL1, FBXL17, NSUN2, FHIT, PAX7, COL6A4P2, PTPRN2, NEDD4L, CCSER1, CA8, SGCZ, SUCLG2, SLC67A2, CNTNAP4, SGMS1, THADA, ANKRD31, FARP1, CNTLN, SCN1A, TRAPPC9, PTPRE, PLBD1,
ADRA1A, TMEM106B, WWOX, ABL1, CSMD2, IGSF11, NELL1, KCTD8, NPAS3, DLG2, MCC, TNIP1
